Organism: Homo sapiens
Source: CellMarker 2.0
Tissue: Undefined
Condition: normal

Marker genes (8):
- CLDN11 (claudin 11): reported as OSP; company (PMID )
- MBP (myelin basic protein): company (PMID )
- MOG (myelin oligodendrocyte glycoprotein): experiment (PMID 32846127)
- Olig 1: company (PMID )
- Olig 2: company (PMID )
- Olig 3: company (PMID )
- PDGFRA (platelet derived growth factor receptor alpha): experiment (PMID 32846127)
- SOX10 (SRY-box transcription factor 10): company (PMID )

Cell type: Oligodendrocyte, Undefined
Cell Ontology: CL:0000128
Papers: Unsupervised Inference of Developmental Directions for Single Cells Using VECTOR. Cell reports 2020 (PMID 32846127)
